# dystonia 16

Organism: Drosophila melanogaster
Source: Alliance of Genome Resources disease annotations
Evidence codes: IEA electronic annotation

A multifocal dystonia that is characterized by early-onset progressive limb dystonia, laryngeal and oromandibular dystonia, and parkinsonism, and that has material basis in autosomal recessive inheritance of homozygous mutation in the protein activator of interferon induced protein kinase EIF2AK2 (PRKRA) gene on chromosome 2q31.

Associated genes (1):
- loqs (loquacious): implicated via orthology, IEA based on PRKRA (Hsa)

Identifier: DOID:0090048
Synonyms: DYT16; MIM:612067; PRKRA-RELATED CONDITION
Parent terms: is a autosomal recessive disease; is a multifocal dystonia
